Cowpox virus CPXV070 protein (gene: CPXV070 CDS)
Homo sapiens, Enrichr library Virus-Host PPI P-HIPSTer 2020

Set type: human proteins that interact, or are predicted to interact, with a virus or viral protein
Resource: http://phipster.org/

Genes (35):
EZR YLPM1 WASF1 ITGA4 MEX3C AHCY ARHGEF11 HSP90AB1 ARHGEF4 GRB2 FMNL1 HSPA5 DIAPH1 EP300 STAT3 BAG3 SRC FASLG EGFR FN1 SRPK2 CD8A DAAM1 FBXO11 PFAS
EVL MSN DTX3 VCAM1 ATM PDE4D ESR1 STAT1 ENAH SQSTM1
